Organism: Mus musculus
Source: Mouse Genome Informatics, Mammalian Phenotype annotations of single-gene genotypes

Genes whose perturbation gives this phenotype (1):
- Igll1 (immunoglobulin lambda-like polypeptide 1): Igll1<tm1Cgn>/Igll1<tm1Cgn> PMID:1591779

Further genes annotated to more specific terms (117):
Aldh1l2 Arhgap17 Arhgef1 Arid3a Atm Atp11c Avpr1a Bach2 Bank1 Bcl10 Bcl3 Blnk Bst1 Btk Card11 Ccr6 Cd19 Cd22 Cd6 Cd72 Cd79a Cd79b Cd81 Cdh17 Cr2
Cxcl13 Cyld Dapp1 Dclre1c Diaph1 Dicer1 Dll1 Dock2 Dock8 Ebf1 Elmo1 Ets1 Fcmr Fgfr4 Fnip1 Gimap1 Gimap5 Gt(ROSA)26Sor Hax1 Igh Igh-J Ighm Ikzf1 Il5ra Il6st
Il7r Inpp5d Irf1 Irf8 Itgb2 Jak3 Klhl14 Klhl6 Lmbr1l Lnx1 Lta Ltbr Lyn m1Nish Malt1 Mir150 Mirc30 Ms4a1 Myb Nedd9 Nfkb1 Nfkb2 Nfkbid Niban3 Nlrp1a
Notch2 Pax5 Pdcd1 Pfdn1 Pik3ap1 Pik3cd Pik3r1 Pirb Plcg2 Plcl2 Pld4 Pnp Pou2f2 Prkcb Prkdc Ptpn2 Ptpn6 Ptprc Rac2 Rasgrp1 Rel Rorc Samsn1 Sema4d Sfn
Sh2b2 Sh3bp2 Siglecg Spi1 Spns2 Sppl2a Stat1 Stk4 Tg Themis Tlr8 Tnip1 Vav1 Wbp1l Xrcc5 Zeb1 Zfp574

Phenotype: abnormal B-1 B cell number
deviation from the normal count of the subset of B cells found predominantly in the peritoneum, pleural cavities, and spleen, and enriched for self-reactivity
Identifier: MP:0004976
Synonyms: abnormal B1 cell number
Parent terms: is a abnormal B-1 B cell morphology
Child terms with annotated genes: increased B-1 B cell number (56); decreased B-1 B cell number (85)
